PGR (progesterone receptor)
Homo sapiens, ChEA3 tissue library, osteoblast

Content: genes co-expressed with the factor in samples of this tissue

Co-expressed genes (300):
ADGRF5, CNTN5, KRT18P29, CDH6, AC098614.3, THSD7B, GJA5, RPL36AP10, RP11-231I13.2, AP1B1P2, RP11-136H13.2, RP11-185H22.1, RP11-811I15.1, RPL31P1, TRBJ2-7, OR4A48P, RP11-160N1.8, RP11-758I14.2, PTPRJ, PIEZO1P1, GJA4, RP11-278I4.1, TINAGL1, KRT18P38, CCDC81,
RP11-666O2.5, CKS1BP5, PLPPR4, OR52I2, RP11-107K17.2, RP13-539F13.2, OR5K1, RP11-510I6.3, MYOM1, AC007562.1, RPL21P3, PARP1P2, CTD-2008P7.6, NEK4P2, UGT2A2, SNRPCP1, RP11-522B15.1, RASGRP1, GCNT4, GPR21, ATP13A3, TRPC4, KB-1125A3.13, RP11-320J16.1, RP11-113K21.1,
CCDC110, SASH1, NRXN3, FOXS1, KCNH7, MOB3B, NCKAP5, STAT4, FAM91A1, PRKG1, SYNPO2, AC007563.4, DACH2, RPL21P33, AADAC, DDX53, RP11-4M23.4, ACSM4, GAPDHP16, RP11-216F5.1, LRRC7, KRT18P24, RP11-552J9.9, RP11-174E22.2, BTF3P6,
AC010646.3, FAM231B, RP11-338C15.2, CCDC50, HMGN2P6, VN1R48P, RP3-423B22.5, H1-8, SLFN14, MTND4LP16, RP11-337C18.4, IRAG2, ZNF423, DIPK1A, LUZP2, HMGB3P30, DORIP1, SLC16A6P1, RP11-748H22.1, TXNDC8, KLHL5, RGS7BP, ARHGEF35, INKA2, SLFNL1,
FANK1, IRAG1, EVI5, LMOD1, ATXN3L, INHBA, RP11-94P14.1, KCTD20, AFG3L2P1, MAP3K1, SLC24A3, LRRC32, UACA, RP6-218J18.2, OR52B3P, TRBJ2-2P, GARIN6, PHB1P20, RP11-323I15.3, ITGA1, PSMC1P4, TRAF5, KCNMB1, ZHX1, PHF11,
XAGE3, LPP, ATP2C1, RBM20, PDCD5P2, PPFIBP2, ZRSR2P1, RP11-453D16.2, PCDH17, ANK3, RP11-603J24.9, MGAM, CTD-2245F17.3, AC068279.3, SMURF1, CXorf38, ANKRD6, MTND4P16, HIVEP1, RDH5, DRD1, RNF141, ZNF300P1, CYCSP5, RP5-837M10.1,
RAB18, LGI4, RP3-521E19.3, RP11-644F5.10, VCL, COBLL1, CLIC4P3, PDGFA, RP11-87C12.2, RP11-51L5.3, PPP3CC, NCOA7, OXTR, SNTB1, RP11-3D23.1, WDR44, DNM1L, STK38L, MAP7D3, GNG12, C1orf198, RPL23AP2, OR7A19P, AP000295.9, AC009274.6,
STX12, AC005776.1, COX7A1, RAB2B, PRKAA1, TP53BP2, RP11-56H7.2, ABCG2, RHOJ, TMC4, CTNNA3, LGMN, CRIM1, SDCBPP3, RP11-3B12.4, AC006994.3, ARMCX4, ARHGEF7, PGAM1P5, RP11-646I19.1, ITGB1BP2, KIF3A, MGAT4D, HNRNPA1P8, CCDC190,
AFF3, CTC-512J14.5, RPL30P3, ASAP1, RPS27AP3, RP11-198M15.1, RP11-295P22.4, ARSH, GPR183, HAPLN3, MSNP1, MAML2, B3GNTL1P1, OR51M1, RPL26P30, CYP51A1P1, SUMO1P4, CDH8, RP11-676M6.1, FARP1, RP11-309P22.1, TRIM37, AL590762.7, CCDC186, KLHL2P1,
RP11-289K10.1, TERF1, NPIPB15, CTC-326K19.6, GBP1, AC019129.1, LASP1NB, RPL21P116, ACADL, RP4-609E1.2, HGD, AKT3, CTD-2233C11.3, PRKAB2, CPEB2, DBX1, RP11-693N9.2, DNAJB1P1, COL4A1, STIP1P3, TAB3, DOCK7, RP11-504P24.3, A2M, NUB1,
ACTA2, RP11-807E13.2, PPIAP1, LASP1, RPL12P17, VNN1, BAK1P2, SMYD2, RP11-98L12.2, CNTNAP3B, NXF3, RP3-522P13.2, MFAP3L, CRIPAK, TMEM47, CAV2, NBEA, HRC, PLCB1, ATXN7, EIF1AXP2, CNNM2, UBP1, UEVLD, BEND7P1,
MTND2P29, CTAGE8, PHTF2, MORC3, NCKAP1, MYO1B, PPP1R12B, CTAGE15, RP11-925D8.1, CLOCK, CD40LG, RP11-700P18.2, RPS17P13, PPP1R12BP2, SNX18P9, FERMT2, AC083863.5, RP11-686D22.7, RP5-935K16.2, HERC2P10, QTMAN, OSBPL9, PRKACB, RP3-495O10.1, RGPD6
